negative regulation of stem cell differentiation
Sus scrofa, Gene Ontology annotations

Any process that stops, prevents or reduces the frequency, rate or extent of stem cell differentiation.

Identifier: GO:2000737
Parent terms: is a negative regulation of cell differentiation; is a regulation of stem cell differentiation
Regulates: negatively regulates stem cell differentiation
Child terms with annotated genes: negative regulation of cardioblast differentiation (1); negative regulation of hematopoietic stem cell differentiation (4); negative regulation of mesenchymal stem cell differentiation (1)
Aspect: biological process
Evidence codes: IEA electronic annotation

Genes annotated directly: involved in, IEA (9):
JAG1, LOC102165761, YTHDF2, NOTCH1, NELFB, HES1, LBH, TRIM6, HES5

Further genes annotated to more specific terms (6):
F1RTW1, HSPA9, NFE2L2, PRICKLE1, TCF15, TMSB4X
